# LRRC2

Organism: Homo sapiens
Source: miEAA, NPInter mature

microRNAs (6):
hsa-miR-19b-2-5p hsa-miR-3140-3p hsa-miR-137-3p hsa-miR-670-5p hsa-miR-19b-1-5p hsa-miR-19a-3p
